# GO0016363 nuclear matrix

Organism: Rattus norvegicus
Source: miEAA, miRWalk GO mature

microRNAs (20):
rno-miR-320-3p, rno-miR-129-5p, rno-miR-30c-5p, rno-miR-30b-5p, rno-let-7i, rno-let-7b, rno-let-7a-5p, rno-let-7d-3p, rno-miR-92a-3p, rno-miR-30d-5p, rno-miR-382-5p, rno-miR-338-3p, rno-miR-185-5p, rno-miR-138-5p, rno-let-7i-5p, rno-miR-223-3p, rno-let-7b-5p, rno-miR-30a-5p, rno-let-7c-5p, rno-miR-30e-5p
